Organism: Mus musculus (genes given as human orthologs)
Source: Harmonizome dataset MPO Gene-Phenotype Associations
Set type: phenotype
Association: gene-phenotype associations from phenotyping studies of knockout mice
Measurement: association by various assays depending on phenotype

Genes (12):
SEC23B, SERTAD1, ICOS, BGLAP, NCOA5, PKD1, TK1, BMAL1, E2F1, CACNA1D, PDX1, PITPNA

Set: decreased pancreatic islet number
reduction in the number of the clusters of hormone-producing cells that are scattered throughout the pancreas (Mammalian Phenotype Ontology, MP_0009168)
Link: http://www.informatics.jax.org/searches/Phat.cgi?id=MP:0009168
